# PMC3972113 F13

Organism: Homo sapiens
Source: Enrichr library PFOCR Pathways 2023
Set type: genes read from a pathway figure of a published paper
Resource: https://pfocr.wikipathways.org/

Genes (9):
TNFAIP3 TLR1 TLR2 TLR6 TF TRAF6 TRF MYD88 TIRAP

Study: PMC3972113
